Relations of Homo sapiens CD209 in curated interaction databases, through Pathway Commons

CD209 interacts with AR (BIND) [PMID 16137620]; ATF2 (BIND) [PMID 15546613]; ATN1 (IntAct) [PMID 32814053]; BLVRA (BIND) [PMID 16137620]; CARM1 (BIND) [PMID 16137620]; CASP6 (IntAct) [PMID 32814053]; CDC6 (BIND) [PMID 16109380]; CEACAM1 (HPRD) [PMID 16246332]; CEACAM5 (BioGRID) [PMID 21515679]; CLDN11 (BIND) [PMID 15924147]; CLEC4M (IntAct/BioGRID/HPRD) [PMID 11384997, 26186194, 28514442, 33961781]; CLU (BioGRID) [PMID 22013110]; CREBBP (BIND) [PMID 15829968]; CRYAA (IntAct/BioGRID) [PMID 24453475, 32814053]; CTNNB1 (BIND) [PMID 15829968]; CYLD (BioGRID) [PMID 24867235]; DNAJB6 (IntAct) [PMID 32814053]; DNALI1 (IntAct) [PMID 32814053]; E2F4 (BIND) [PMID 11799067, 15525513, 15782160]; EP300 (BIND) [PMID 16137620]; ERN1 (IntAct) [PMID 32814053]; FAM217B (IntAct/BioGRID) [PMID 26186194, 28514442, 33961781]; FKBP1A (IntAct) [PMID 32814053]; HMGA1 (BIND) [PMID 15924147]; HMGCR (IntAct/BioGRID) [PMID 26186194, 28514442, 33961781].
CD209 interacts with HSPA2 (IntAct) [PMID 32814053]; HTR1B (IntAct/BioGRID) [PMID 26186194, 28514442, 33961781]; ICAM2 (HPRD) [PMID 11017109]; ICAM3 (HPRD) [PMID 10721994]; IFT20 (IntAct/BioGRID) [PMID 32296183]; IKBKE (BioGRID) [PMID 24867235]; ITGAM (HPRD) [PMID 16246332]; JUN (BIND) [PMID 15546613]; KAT5 (BIND) [PMID 15829968]; KLF11 (IntAct) [PMID 32814053]; KLHL26 (BioGRID) [PMID 26186194]; LAMP2 (IntAct) [PMID 32814053]; LGALS3BP (BioGRID) [PMID 21515679]; LSP1 (BioGRID) [PMID 24867235]; MBD3 (BIND) [PMID 14633992]; MCM5 (BIND) [PMID 16109380]; MECP2 (BIND) [PMID 14633992]; MED1 (BIND) [PMID 16137620]; NCK2 (BioGRID) [PMID 33961781]; NCOA1 (BIND) [PMID 16137620]; NCOA2 (BIND) [PMID 16137620]; NCOA3 (BIND) [PMID 16137620]; NUP58 (IntAct) [PMID 32814053]; ORC1 (BIND) [PMID 16109380]; ORC2 (BIND) [PMID 15910003, 16109380].
CD209 interacts with ORC4 (BIND) [PMID 16109380]; POLR2A (BIND) [PMID 15899964]; PRPF40A (IntAct) [PMID 32814053]; RAN (IntAct) [PMID 32814053]; RBL2 (BIND) [PMID 15525513]; RUVBL1 (BIND) [PMID 15829968]; SERPINB13 (BIND) [PMID 15829968]; SP1 (BIND) [PMID 15838506]; ST13 (IntAct) [PMID 32814053]; TAF1 (BIND) [PMID 15899964, 15988478]; TBP (BIND) [PMID 16137620]; TCEAL8 (IntAct/BioGRID) [PMID 32296183]; TP53 (BIND) [PMID 16009130]; TP73 (BIND) [PMID 15893728]; VAC14 (IntAct/BioGRID) [PMID 25416956, 29892012, 32296183]; XRCC5 (BIND) [PMID 15910003]; ZNF703 (IntAct/BioGRID) [PMID 26186194, 28514442, 33961781].